# adenylate cyclase-inhibiting G protein-coupled receptor signaling pathway (GO:0007193)

Organism: Rattus norvegicus
Source: miEAA, GO Annotations indirect mature

microRNAs (7):
rno-miR-9a-5p rno-miR-342-3p rno-miR-195-5p rno-miR-30e-5p rno-miR-34a-5p rno-miR-290 rno-miR-150-5p
